Organism: Homo sapiens
Source: miEAA, GO Annotations indirect mature

microRNAs (14):
- hsa-miR-1250-3p
- hsa-miR-153-5p
- hsa-miR-183-3p
- hsa-miR-3180-5p
- hsa-miR-3923
- hsa-miR-4452
- hsa-miR-4659a-3p
- hsa-miR-4659b-3p
- hsa-miR-520a-5p
- hsa-miR-525-5p
- hsa-miR-5696
- hsa-miR-579-3p
- hsa-miR-664b-3p
- hsa-miR-6875-3p

microRNA set: positive regulation of inositol-polyphosphate 5-phosphatase activity (GO:0010925)
